Fallopian tube cancer
Homo sapiens, Enrichr library Rare Diseases GeneRIF Gene Lists

Set type: genes associated with a disease
Resource: https://www.ncbi.nlm.nih.gov/gene/about-generif

Genes (135):
ABCB1 ABCC2 ADAMTSL3 ADRM1 AICDA AKR1C3 AKT2 ALDH1A1 AR BCL2 BMI1 BRCA1 BRCA2 CALB2 CAPG CCNE1 CD68 CDC42 CDCP1 CDK2 CDKN1B CDKN2A CDKN2D CHEK2 CLDN3
CLDN4 CNR1 CSF1 CSNK2A1 CT45A1 CX3CL1 CX3CR1 CXCL8 DAB2 E2F1 E2F3 EPHA1 EPHA5 EPHB3 EPHB6 ERBB2 FAAH FASN FGF8 FKBP10 FOLR1 FOLR2 FOXM1 FOXO3 GAB2
GAPDH GATA3 GHSR GPX3 HMGA2 HRK HSPD1 IGF2BP3 IGFBP7 IL6 INHA ITGAM KL KRAS LAMC1 LATS1 LATS2 LEF1 LEFTY2 LHCGR LMX1B MDM2 MIF MIR1236 MIR145
MIR182 MIR519D MKI67 MTDH MUC1 MUC16 NAMPT NKX2-1 NNMT NR3C1 NR5A1 NRAS NSD2 PAX2 PAX8 PHB1 PI3 PIK3CA PRKCI PSIP1 PSMC3IP PTEN PTGS2 PTK2 PTK7
PTTG1 RAC1 RAD51D RHOC RSF1 S100A11 SATB2 SCARA3 SERPINA5 SLC5A5 SNCG SOD2 SOX2 SPAG9 STAT1 STK11 SUZ12 TERT TFR2 TFRC TGFB1 TGFBR2 TNF TP53 TP53BP1
TRIM27 VGLL3 VTCN1 WDFY2 WDR77 WFDC2 WNT5A WT1 YAP1 ZEB1
